Organism: Homo sapiens
Source: ChEA3 tissue library, adipose
Content: genes co-expressed with the factor in samples of this tissue

Co-expressed genes (300):
AL023806.1, RP5-1000K24.2, ACBD7, SULT1B1, FSIP2, NEDD4, RP11-231P20.2, CCDC150, OPHN1, ATP9B, C4orf36, FRK, SLC35E3, CFAP54, GSG1, MAB21L3, ZNF556, ASTN2, TMEM45A, CYSLTR1, ANKRD36BP2, UTS2B, NOS1, CFAP74, CA5A,
SPC25, KPNA5, KCNA7, TMEM212, TMEM182, ZNF716, MIPOL1, IYD, LRRK1, RASEF, SFTPB, PACRGL, TBC1D32, UNC80, TBC1D8B, ADGRF1, MAS1, RP11-153M7.3, ABHD12B, HAMP, HHLA1, C2orf81, PGM5P2, MCF2L2, POU2AF1,
ORC4, HELB, ATXN3, BCAS4, PTGES3L, TNFRSF9, AGBL1, OLA1P3, RPAP2, FAM227A, GPR82, RP11-153I24.5, HRG, CFAP92, FTO, RP11-624J6.2, CRX, KCNJ6, SFT2D2, BLOC1S6, STK33, ZFP42, ADAMTSL3, HHLA2, SH2D3A,
ZKSCAN3, MTCO1P1, PARP15, CFAP97D1, SCGB3A2, DNAJC10, LINC02898, SLCO1A2, CEACAM22P, HERC2P8, TCF23, HERC2P5, ZNF774, AP1S3, RNFT2, GABRP, LPAL2, FAM228B, MORC4, DCDC1, GABRB3, RP11-169L17.3, OR7E94P, MYT1L, C12orf76,
MAST1, MROH7, FUT3, ZC3H11D, SLC6A20, SLC27A5, C2CD3, SLC9A4, XKR9, CTB-134H23.3, RP11-566K19.12, CCDC125, RP11-526A4.1, HTN3, PDE6A, AL356289.1, AL354828.1, ADAM3A, SLC26A8, ZNF713, PCDH11Y, OR7D2, RHBG, NCMAP, REXO1L1P,
LIN28A, KIAA1328, CHST9, SLC13A5, FBXL18, CASP14, ZNF554, TMEM52B, MOBP, SPIRE2, CHRNB4, PRR19, HAP1, CALB1, ZNF665, RIMS2, ATP10B, RP11-240B13.2, ZNF793, MTND5P19, OR4A14P, AC012513.4, L2HGDH, CCDC122, SLC44A3-AS1,
P2RX5-TAX1BP3, GNG4, DAND5, HMGB1P39, SULT2A1, RPLP0P2, NIBAN3, C13orf42, ZNF620, NADSYN1, CYP2B6, WDPCP, ZNF519, STMND1, NPAP1, HTR1D, FUT8, ANKLE1, WFDC1, PCSK5, BCL2L15, HYDIN, ORAI2, TERB1, KIF6,
MTRFR, PATE4, GNRHR2, PTCHD1, SLC19A4P, AC110926.4, SPRED3, FAR2P1, PCDH11X, MAP3K15, CTD-2311M21.2, PEX26, CYP4F8, ALOX12P2, CYP3A5, IGHVII-30-43, KYNU, IDO2, MTND5P32, DENND2C, ITIH6, FIRRM, RP11-455G16.1, DGKB, FLACC1,
STAC2, ZNF670-ZNF695, PCDHA9, GABRB2, SPINK9, ADGRG4, CNKSR3, HYKK, FAM241A, VSIG1, NR1I3, LRTOMT, RP11-58E21.1, IZUMO2, GADL1, MDS2, CDC20B, MTND5P35, CDH8, AGBL4, CATSPERG, E2F3P2, TSPAN10, C4BPB, ADGRD2,
BCL2L14, KCNK10, AP005901.1, SGSM1, PPP5D1P, TEX9, LRRC57, RP11-1217F2.9, CTC-539A10.7, UPB1, PRR27, MORN3, HTN1, GYG2P1, GOLGA6L7, ST8SIA5, SLC28A2, INTU, RP11-331G2.6, CYB5R5, STRC, CYP8B1, ASB3, FAM9B, UGT3A1,
CDHR4, SKINT1L, FUT2, AC111200.2, ARHGAP22, NOPCHAP1, ELOCP33, CFAP251, RP11-208P4.1, LDHBP1, ANKRD30B, VPS13B, ADAM29, CACNG8, PLEKHD1, ODF2L, PSPN, CA6, ARL10, SHISA9, DSG3, KIR3DX1, PRR23B, MUC17, PDE4C,
KIAA2012, SPIB, ANXA13, EYA3, RP1L1, ALG11, RPL39L, CLNK, AC009967.3, RSPH10B2, PLEKHS1, MTND2P12, DPY19L2P2, RP11-10O17.1, REL, FAM169BP, MUC7, GOLGA6L1, SRRM1P3, MSANTD1, MGAT4C, FAXC, GFI1B, RP11-382D8.5, SCN2B

Transcription factor: ZNF365 (zinc finger protein 365)
